GO term: retina homeostasis
Species: Homo sapiens
Database: Gene Ontology annotations
Description: A tissue homeostatic process involved in the maintenance of an internal equilibrium within the retina of the eye, including control of cellular proliferation and death and control of metabolic function.
Identifier: GO:0001895
Parent terms: is a tissue homeostasis
Child terms with annotated genes: photoreceptor cell maintenance (38)
Aspect: biological process
Evidence codes: IBA biological aspect of ancestor; IEA electronic annotation; IMP mutant phenotype; ISS sequence or structural similarity

Genes annotated directly (14):
- ARMS2 (age-related maculopathy susceptibility 2): involved in, IMP PMID:18511946
- ATP1B2 (ATPase Na+/K+ transporting subunit beta 2): acts upstream of or within, ISS (happens during infant stage)
- BBS1 (Bardet-Biedl syndrome 1): involved in, IEA
- BBS4 (Bardet-Biedl syndrome 4): involved in, ISS
- CCDC66 (coiled-coil domain containing 66): involved in, ISS
- CDH3 (cadherin 3): involved in, IMP PMID:23143461
- CNGB1 (cyclic nucleotide gated channel subunit beta 1): involved in, IMP PMID:15557452; IBA
- CRB2 (crumbs cell polarity complex component 2): involved in, ISS; IEA
- POC1B (POC1 centriolar protein B): involved in, IMP PMID:25044745
- RPE65 (retinoid isomerohydrolase RPE65): involved in, IMP PMID:15557452
- SLC28A2 (solute carrier family 28 member 2): involved in, IBA
- SOD1 (superoxide dismutase 1): involved in, ISS
- TULP1 (TUB like protein 1): involved in, IMP PMID:15557452
- WHRN (whirlin): involved in, IMP PMID:17171570; ISS; IEA

Further genes annotated to more specific terms (33):
USP45 IQCB1 USH1G RDH12 MKKS NXNL1 PROM1 BBS10 CDHR1 MAK RP1 RAB28 CLRN1 NPHP3 USH1C DRAM2 ANK3 LCA5 BBS12 NXNL2 SPATA7 ARAP1 CDH23 CIB2 PCDH15
TMEM216 ESRRB USH2A BSG SLC2A1 ADGRV1 BBS2 RP1L1
